Organism: Macaca mulatta
Source: Gene Ontology annotations
Aspect: biological process
Evidence codes: IEA electronic annotation

Genes annotated directly (1):
- GSN (gelsolin): involved in, IEA

Further genes annotated to more specific terms (10):
- CD81 (CD81 molecule)
- DAG1 (dystroglycan 1)
- FZD9
- IQSEC2 (IQ motif and Sec7 domain ArfGEF 2)
- LRP4
- MESD (mesoderm development LRP chaperone)
- MUSK
- SHISA6 (shisa family member 6)
- SHISA7 (shisa family member 7)
- TNFAIP6 (TNF alpha induced protein 6)

GO term: regulation of receptor clustering
Any process that modulates the frequency, rate or extent of receptor clustering.
Identifier: GO:1903909
Parent terms: is a regulation of protein localization to membrane
Regulates: regulates receptor clustering
Child terms with annotated genes: regulation of glutamate receptor clustering (3); negative regulation of receptor clustering (1); positive regulation of receptor clustering (6); regulation of skeletal muscle acetylcholine-gated channel clustering (5)
